# positive regulation of trehalose catabolic process

Organism: Aspergillus nidulans FGSC A4
Source: Gene Ontology annotations
Aspect: biological process
Evidence codes: IMP mutant phenotype

Any process that activates or increases the frequency, rate or extent of trehalose catabolic process.

Genes annotated directly (1):
- cyaA: acts upstream of positive effect, IMP PMID:12046590

Identifier: GO:1901319
Synonyms: activation of mycose catabolic process; activation of mycose catabolism; activation of mykose catabolic process; activation of mykose catabolism; activation of trehalose breakdown; activation of trehalose catabolism
Parent terms: is a positive regulation of catabolic process; is a regulation of carbohydrate catabolic process; is a positive regulation of carbohydrate metabolic process; is a regulation of trehalose metabolic process
Regulates: positively regulates trehalose catabolic process
